microRNA set: GO0071397 cellular response to cholesterol
Species: Rattus norvegicus
Database: miEAA, miRWalk GO mature

microRNAs (1):
- rno-miR-34a-5p
